ZNF788
Homo sapiens, miEAA, miRTarBase mature

microRNAs (35):
- hsa-miR-1208
- hsa-miR-181a-5p
- hsa-miR-181b-5p
- hsa-miR-181c-5p
- hsa-miR-181d-5p
- hsa-miR-1827
- hsa-miR-193b-5p
- hsa-miR-219b-3p
- hsa-miR-2355-5p
- hsa-miR-25-5p
- hsa-miR-296-3p
- hsa-miR-302a-5p
- hsa-miR-302f
- hsa-miR-3170
- hsa-miR-4262
- hsa-miR-4302
- hsa-miR-452-5p
- hsa-miR-4676-3p
- hsa-miR-4695-5p
- hsa-miR-4713-5p
- hsa-miR-4720-3p
- hsa-miR-4722-5p
- hsa-miR-4768-3p
- hsa-miR-4804-3p
- hsa-miR-658
- hsa-miR-665
- hsa-miR-6771-3p
- hsa-miR-6808-5p
- hsa-miR-6840-3p
- hsa-miR-6855-5p
- hsa-miR-6867-3p
- hsa-miR-6890-5p
- hsa-miR-6893-5p
- hsa-miR-892c-3p
- hsa-miR-940
